# CXCR2

Organism: Homo sapiens
Source: Harmonizome dataset Pathway Commons Protein-Protein Interactions
Set type: interacting protein
Association: protein-protein associations from low-throughput or high-throughput protein-protein interaction data
Measurement: association by data aggregation

chemokine (C-X-C motif) receptor 2. The protein encoded by this gene is a member of the G-protein-coupled receptor family. This protein is a receptor for interleukin 8 (IL8). It binds to IL8 with high affinity, and transduces the signal through a G-protein activated second messenger system. This receptor also binds to chemokine (C-X-C motif) ligand 1 (CXCL1/MGSA), a protein with melanoma growth stimulating activity, and has been shown to be a major component required for serum-dependent melanoma cell growth. This receptor mediates neutrophil migration to sites of inflammation. The angiogenic effects of IL8 in intestinal microvascular endothelial cells are found to be mediated by this receptor. Knockout studies in mice suggested that this receptor controls the positioning of oligodendrocyte precursors in developing spinal cord by arresting their migration. This gene, IL8RA, a gene encoding another high affinity IL8 receptor, as well as IL8RBP, a pseudogene of IL8RB, form a gene cluster in a region mapped to chromosome 2q33-q36. Alternatively spliced variants, encoding the same protein, have been identified. [provided by RefSeq, Nov 2009] (NCBI Entrez Gene Database, 3579)

Genes (40):
ADRA1A, AP2A1, AP2B1, ARRB1, CXCL1, CXCL2, CXCL3, CXCL5, CXCL6, CXCR1, DNM1, GNA14, GNA15, GNAI2, GNAI3, GNB1, GNG2, GPRASP1, GRIA1, GRK6, GTF3A, IRS1, IRS2, JAK3, MYO5B,
PIK3CA, PIK3CB, PPBP, PPP2CA, PPP2R1A, RAB11A, RAB11FIP2, RAB5A, RAB7A, RGS12, SHC1, SLA2, SOS1, SOS2, ST13

Link: http://www.ncbi.nlm.nih.gov/gene/3579
